MP_MAXIMAL_TONIC_HINDLIMB_EXTENSION_SEIZURES
Mus musculus, MSigDB 2026.2.Mm, Mammalian Phenotype Ontology

seizures induced by electrical stimulation of the brainstem; manifesting as a tonic-clonic flexion/extension sequence, starting in tonic extension of the forelimbs and terminating in a full tonic hindlimb extension, which is defined when the angle of the hindlimbs to the torso exceeds 90 degrees (although it is usually 180 degrees)

Exact source: MP:0002194

Members (6):
Scn1a, Tmem151b, Szt2, Hnrnpu, Fcgr2b, Akt3
